Organism: Homo sapiens
Source: miEAA, HMDD precursor

microRNAs (1):
hsa-mir-148a

microRNA set: Myositis Ossificans
